# PMC3721368 F1

Organism: Homo sapiens
Source: Enrichr library PFOCR Pathways 2023
Set type: genes read from a pathway figure of a published paper
Resource: https://pfocr.wikipathways.org/

Genes (9):
SMURF1 SMAD3 MTOR ZEB1 ILK SMAD2 STAT3 SMAD4 SRC

Study: PMC3721368
